M15.123
Homo sapiens, BloodGen3 blood transcription modules

Module aggregate: A24
Method: co-expression across 16 blood transcriptome conditions

Genes (15):
- BAK1 (BCL2 antagonist/killer 1)
- MRPS33 (mitochondrial ribosomal protein S33)
- ACAD9 (acyl-CoA dehydrogenase family member 9)
- SNRPB (small nuclear ribonucleoprotein polypeptides B and B1)
- NEDD8 (NEDD8 ubiquitin like modifier)
- CALHM1 (calcium homeostasis modulator 1)
- CBR1 (carbonyl reductase 1)
- PDRG1 (p53 and DNA damage regulated 1)
- LOC728739 (programmed cell death 2 pseudogene)
- PTPN2 (protein tyrosine phosphatase non-receptor type 2)
- PMVK (phosphomevalonate kinase)
- KBTBD4 (kelch repeat and BTB domain containing 4)
- UTP18 (UTP18 small subunit processome component)
- PTS (6-pyruvoyltetrahydropterin synthase)
- CMTM7 (CKLF like MARVEL transmembrane domain containing 7)
